# PMC10363146-41598 2023 38681 MOESM1 ESM.pdf-377-SIK2 SIK2

Organism: Homo sapiens
Source: Enrichr library Rummagene kinases
Set type: gene sets mined from supplementary tables of open-access papers
Resource: https://rummagene.com/

Genes (29):
- ARHGAP31 (Rho GTPase activating protein 31)
- CFAP44 (cilia and flagella associated protein 44)
- CH25H (cholesterol 25-hydroxylase)
- CLCN6 (Cl-/H+ antiporter 6)
- GNL3 (G protein nucleolar 3)
- HCAR2 (hydroxycarboxylic acid receptor 2)
- HCAR3 (hydroxycarboxylic acid receptor 3)
- HHIPL1 (HHIP like 1)
- ISLR2 (immunoglobulin superfamily containing leucine rich repeat 2)
- KLRC4-KLRK1 (KLRC4-KLRK1 readthrough)
- KLRK1 (killer cell lectin like receptor K1)
- KNL1 (kinetochore scaffold 1)
- MDK (midkine)
- MIER1 (MIER1 transcriptional regulator)
- NUTM2A (NUT family member 2A)
- NUTM2B (NUT family member 2B)
- NUTM2D (NUT family member 2D)
- NUTM2E (NUT family member 2E)
- NUTM2F (NUT family member 2F)
- NUTM2G (NUT family member 2G)
- PLXDC1 (plexin domain containing 1)
- PPP1R1A (protein phosphatase 1 regulatory inhibitor subunit 1A)
- PVRIG (PVR related immunoglobulin domain containing)
- RIMS3 (regulating synaptic membrane exocytosis 3)
- STC1 (stanniocalcin 1)
- TAS2R4 (taste 2 receptor member 4)
- TTC21A (tetratricopeptide repeat domain 21A)
- UNC79 (unc-79 subunit of NALCN channel complex)
- VWA5B2 (von Willebrand factor A domain containing 5B2)

Study: PMC10363146
